Compound: DNDI1417411
Species: Homo sapiens
Database: Probes & Drugs

Targets (13):
- AGTR1 (angiotensin II receptor type 1): biochemical pActivity 5.41
- CXCR2 (C-X-C motif chemokine receptor 2): cellular pActivity 6.4
- FBXO3 (F-box protein 3): biochemical pActivity 4.82
- HPGD (15-hydroxyprostaglandin dehydrogenase): biochemical pActivity 4.4
- HSF1 (heat shock transcription factor 1): cellular pActivity 4.54
- KMT2A (lysine methyltransferase 2A): biochemical pActivity 5.0
- LMNA (lamin A/C): biochemical pActivity 4.8
- MAPT (microtubule associated protein tau): biochemical pActivity 4.5
- MEN1 (menin 1): biochemical pActivity 5.0
- NPSR1 (neuropeptide S receptor 1): biochemical pActivity 5.4
- RORC (RAR related orphan receptor C): biochemical pActivity 6.1
- SKA: biochemical pActivity 6.11
- TSHR (thyroid stimulating hormone receptor): biochemical pActivity 4.5
